MP_LOSS_OF_GABAERGIC_NEURONS
Mus musculus, MSigDB 2026.2.Mm, Mammalian Phenotype Ontology

loss of the neurons that utilize gamma-aminobutyric acid as a neurotransmitter, commonly due to an apoptotic event

Exact source: MP:0003246

Members (9):
- Arx (aristaless related homeobox)
- Clcn3 (chloride channel, voltage-sensitive 3)
- Cln5 (ceroid-lipofuscinosis, neuronal 5)
- Dlx6os1 (distal-less homeobox 6, opposite strand 1)
- Drd1 (dopamine receptor D1)
- Helt (helt bHLH transcription factor)
- Plaur (plasminogen activator, urokinase receptor)
- Ppt1 (palmitoyl-protein thioesterase 1)
- Ptf1a (pancreas specific transcription factor, 1a)
